Term: malignant hyperthermia
Species: Homo sapiens
Database: DISEASES (Jensen lab), knowledge channel; confidence from 1 to 5
Description: A muscle tissue disease that is characterized by a drastic and uncontrolled increase in skeletal muscle oxidative metabolism, which overwhelms the body's capacity to supply oxygen, remove carbon dioxide, and regulate body temperature and that has material basis in heterozygous mutation in the ryanodine receptor gene (RYR1) on chromosome 19q13. Manifestations of malignant hyperthermia (MH) are precipitated by certain volatile anesthetics (i.e., halothane, isoflurane, sevoflurane, desflurane, enflurane), either alone or in conjunction with a depolarizing muscle relaxant (specifically, succinylcholine).
Identifier: DOID:8545
Synonyms: anesthesia hyperthermia; anesthesia related hyperthermia; anesthesia related hyperthermias; malignant hyperpyrexia; malignant hyperpyrexia due to anesthesia; malignant hyperpyrexias
Parent terms: is a autosomal dominant disease; is a muscle tissue disease; is a Postoperative Complications; is a Hyperthermia; is a Intraoperative Complications
Child terms with annotated genes: congenital myopathy 13 (1); contractures, pterygia, and spondylocarpotarsal fusion syndrome (4)

Genes annotated directly (2):
- RYR1 (ryanodine receptor 1): confidence 5, MedlinePlus
- CACNA1S (calcium voltage-gated channel subunit alpha1 S): confidence 5, MedlinePlus

Further genes annotated to more specific terms (5):
- CHRNG (cholinergic receptor nicotinic gamma subunit)
- STAC3 (SH3 and cysteine rich domain 3)
- RAPSN (receptor associated protein of the synapse)
- CHRNA1 (cholinergic receptor nicotinic alpha 1 subunit)
- CHRND (cholinergic receptor nicotinic delta subunit)
